Phenotype: Elevated urinary 2-methyl-3-hydroxybutyric acid level
Species: Homo sapiens
Database: Human Phenotype Ontology gene annotations
Description: The amount of 2-methyl-3-hydroxybutyric acid in the urine, normalized for urine concentration, is above the upper limit of normal.
Identifier: HP:6000603
Parent terms: is a Increased urine proteinogenic amino acid derivative level

Genes with this phenotype in their diseases (1):
- ACAT1 (acetyl-CoA acetyltransferase 1): beta-ketothiolase deficiency (OMIM:203750, 1/1)
